Set: adm
Organism: Homo sapiens
Source: Harmonizome dataset GeneRIF Biological Term Annotations
Set type: biological term
Association: gene-biological term associations from literature-supported statements describing functions of genes
Measurement: association by literature curation
adrenomedullin. The protein encoded by this gene is a preprohormone which is cleaved to form two biologically active peptides, adrenomedullin and proadrenomedullin N-terminal 20 peptide. Adrenomedullin is a 52 aa peptide with several functions, including vasodilation, regulation of hormone secretion, promotion of angiogenesis, and antimicrobial activity. The antimicrobial activity is antibacterial, as the peptide has been shown to kill E. coli and S. aureus at low concentration. [provided by RefSeq, Aug 2014] (NCBI Entrez Gene Database, 133)

Genes (18):
- IL6 (interleukin 6)
- HSPA4 (heat shock protein family A (Hsp70) member 4)
- ABCB1 (ATP binding cassette subfamily B member 1)
- KRAS (KRas proto-oncogene, GTPase)
- CALCB (calcitonin related polypeptide beta)
- MIR126 (microRNA 126)
- ADIPOQ (adiponectin, C1Q and collagen domain containing)
- ADM (adrenomedullin)
- BCL2 (BCL2 apoptosis regulator)
- FANCF (FA complementation group F)
- CALCA (calcitonin related polypeptide alpha)
- ADM2 (adrenomedullin 2)
- NLRP6 (NLR family pyrin domain containing 6)
- MMP2 (matrix metallopeptidase 2)
- ZBTB7C (zinc finger and BTB domain containing 7C)
- HIF1A (hypoxia inducible factor 1 subunit alpha)
- KDM3A (lysine demethylase 3A)
- ACKR5 (atypical chemokine receptor 5)
